SYT14P1 (Homo sapiens): relations recorded in MSigDB transcription factor motif sets

SYT14P1 has its expression controlled by AR; CEBPA; CEBPG; FOXO1; GATA1; HAND1; POU1F1; REPIN1; RFX1; ZEB1.